Organism: Homo sapiens
Source: ChEA3, ARCHS4 co-expression library
Content: the 300 genes whose expression follows the factor's most closely across public RNA-seq samples

Co-expressed genes (300):
TCF23, ZBTB8B, HCAR1, NPFFR1, CA5A, ZBTB8A, MINK1, ATXN7L3, TMEM266, ZNF556, PCDHGA6, ZNF713, U2AF2, UPF1, GANAB, MOGAT3, PDZD7, PCDHB1, PPP5D1P, ZNF891, NFE2L1, BLTP2, FAM221A, ZNF665, NMNAT1,
ZNF557, STPG1, PRRC2A, PGBD4, MORN3, ZNF506, THAP5, GNB1, AP4S1, ZNF716, TMEM105, NUCB1, TRIM73, INPPL1, NACC1, CDC42BPB, ZNF793, ZNF674, CNR2, ZNF99, KCTD19, XPNPEP3, FOXL2NB, MRPS17P1, ARF3,
CCNB3P1, EIF4G1, RBM22P2, MTFMT, TSLIG3C, BAG6, SMG5, C5AR2, PBX2, ZNF568, PRKCSH, MGAT4B, INTS1, TAOK2, HYKK, ZNF835, PKD1L2, HDGF, SLC25A45, PRXL2C, CHMP4B, GEMIN6, ATP1A4, AKT1, RAD23B,
MAS1, PSPN, P2RX5-TAX1BP3, MOGS, IAH1, CFAP92, PCBD2, ZNF969P, ZBTB3, TLCD2, IZUMO2, ACOXL, MYH9, ACTG1P9, NOP9, KDM5C, HNRNPUL1, TSLIG1, SNRNP70, PTPA, MEIOC, UQCRHL, MKRN9P, ZNF850, PDCD6IPP2,
GLYR1, ZNF774, LHFPL5, ZNF382, HNRNPUL2-BSCL2, APH1A, PPP1R9B, EEF2, ARL17B, TOR1AIP2, TMEM68, ACIN1, ZNF554, STMND1, ISY1-RAB43, SRRM2, TLN1, PRR19, NUGGC, TRAF7, TMEM259, FAM168B, RHBG, SLC26A8, NELFB,
OLA1P2, OR7D2, ZNF785, EXOSC6, CATIP, MLEC, PDE4C, FAAP24, SZRD1, MARCKSL1P2, TSPAN10, CATSPERG, FBXO48, SREBF2, KCNG4, ZNF70, CEACAM22P, USHBP1, HNRNPL, CIC, DNAJC5, ATP1A1, CARM1, SCLY, KIR3DX1,
ETFBKMT, RAB35, GTF2IRD2, SDF4, ZNF383, PLXNB2, PPP6R1, CENPB, SBF1, FAM120A, ZC3H7B, HIRA, GTF2IP7, TMEM213, LASP1, OTUD6A, CLUH, WDR1, USP5, P4HB, RPAIN, ANAPC2, SCAF1, LRRC74B, FAM227A,
CSNK1G2, ATN1, TRAPPC2, GRINA, ZNF843, AMD1P4, TRIM72, MCF2L2, SUPT6H, IGHD1-1, IGHD1-14, IGHD1-20, IGHD1-26, IGHD1-7, IGHD1OR15-1A, IGHD1OR15-1B, IGHD2-21, IGHD4-11, IGHD4-17, IGHD4-23, IGHD4-4, IGHD4OR15-4A, IGHD4OR15-4B, IGHD5-12, IGHD5-18,
IGHD5-24, IGHD5-5, IGHD5OR15-5A, IGHD5OR15-5B, IGHD6-13, IGHD6-19, IGHD6-25, IGHD6-6, IGHD7-27, IGHVIII-22-2, TRBD1, TRDD1, TRDD2, TRDD3, NMTRS-TGA3-1, TRIM60P10Y, EIF4H, ZNF83, ELOCP4, KIF6, TBC1D9B, MPRIP, ADD1, PRPF19, IGHD3OR15-3A,
IGHD3OR15-3B, CAPNS1, ASPA, U2AF1L4, CABP4, INF2, TSPY21P, GCN1, ELOCP13, ADGRD2, SLC9A4, ZNF829, PAAF1, KRTAP5-14P, OLA1P3, TFAP4, TPTE2P2, LRRC59, YWHAEP2, KRTAP9-6, ZNF320, RNFT2, TSPY16P, NIFKP4, MTND4P30,
HERC2P8, PLA2G4C, RAD52, CYP27C1, YKT6, BCAS4, NEURL4, GTF3C1, TRIM28, MFN2, HINFP, RILPL1, LRRC57, CAPN1, HERC2P5, AFMID, IGHD2OR15-2A, IGHD2OR15-2B, PCDHGA8, MTND3P3, CPSF7, ZDHHC5, ZNF490, FLII, GSTO2,
PLEKHM2, NOS2P3, DAB2IP, APP, MARVELD2, PLCB3, USP19, SF1, VENTXP4, MPV17L, ERF, UBTF, LRTOMT, RPLP0P2, SND1, PDE11A, IDO2, PIGP, TVP23C, GABPB2, SFXN2, PXMP4, LAMP1, RAB1B, PRKACA

Transcription factor: ZNF2 (zinc finger protein 2)
